vera
Homo sapiens, Harmonizome dataset GeneRIF Biological Term Annotations

Set type: biological term
Association: gene-biological term associations from literature-supported statements describing functions of genes
Measurement: association by literature curation

Genes (61):
ABL1, ACSL6, ASXL1, BCL2L1, BCR, CALR, CD177, CRP, CSF2, CTNNB1, DKK3, DNMT3A, EIF2S1, ERCC2, ETV6, F2, F5, FIP1L1, GSTT1, GYPA, HAMP, HDAC11, HDAC9, HGF, HMGA2,
HSPA4, IDH1, IDH2, IFNA1, IL11, IL23A, JAK2, KIT, L3MBTL1, LCN2, MEFV, MMP9, MPL, MTHFR, NFE2, NFIX, NOS2, NOS3, NR3C1, PDGFRA, PLVAP, PRM2, PTX3, RUNX1, SELP,
SH2B3, SOCS2, SOCS3, SPRY1, SPRY2, SPRY4, STAT3, STAT5A, TET2, TNF, TNFRSF11B
